Organism: Drosophila melanogaster
Source: Alliance of Genome Resources disease annotations
Evidence codes: IEA electronic annotation

Associated genes (1):
- shu (shutdown): implicated via orthology, IEA based on FKBP6 (Hsa)

Disease: spermatogenic failure 77
A spermatogenic failure characterized by extreme oligozoospermia or azoospermia that has material basis in homozygous or compound heterozygous mutation in the FKBP6 gene on chromosome 7q11.23.
Identifier: DOID:0070576
Synonyms: SPGF77
Parent terms: is a autosomal recessive disease; is a spermatogenic failure
